Organism: Homo sapiens
Source: ChEA3 tissue library, endocrine glands
Content: genes co-expressed with the factor in samples of this tissue

Co-expressed genes (300):
RP11-43P5.1 EEF1A1P31 PLD5 DDX4 RP11-462B18.1 HMGN1P14 RP11-680E19.1 MOGAT3 UBTFL11 KLRK1 STK31 CYP2C19 LYPD4 TCL1B SLC2A4 DIS3L RASGEF1B RBFOX3 KCNJ15 PRRG3 HNF4A ESRRB SLC25A48 FGF23 H2AC1
TPM4P1 MARCHF6 RNF122 SPATA4 DPPA3 AC000367.1 GMFB B3GAT2 CNKSR2 GRIN2A PCDHGA10 MAEL RP11-113I24.1 RPGRIP1 RP3-499B10.3 RPS6KA6 PRAME BACH2 MYADML PAX5 LUZP4 ST8SIA1 WIPF3 RP11-257K9.8 OTC
RP1-34L19.1 SINHCAFP3 LMOD3 FZD7 NCALD RP11-29O13.1 ARHGEF26 NOG RP11-290O12.1 TAT APOOL GPR85 SUSD5 KNL1 MLLT3 HEPACAM HIF3A EYA1 SLC3A1 AC073055.2 KAT7 SCYL3 RBM20 BMPR1B DAW1
BTN3A2 CPEB1 MAST4 CHST5 PHACTR1 SCGB2A2 AIPL1 DPEP3 RP13-492C18.2 AC006509.7 KCNJ2 RP11-82H13.2 AL353898.1 IL5RA PDCD4 NPM1P25 FAM124A ZNF302 TNFSF13B NPM1P39 UBE2N KCNH6 NOX4 AC008686.1 RP11-324H7.1
MIXL1 USP8 SEPTIN12 RP13-93L13.2 SP110 LPAR4 CHMP4B RP11-111M22.2 SMIM31 EFNA5 LRRC4C CCR6 DNAH3 PDGFA BUB1 NPFF RNF168 BUB1B LIPH CELF4 FAM162B CFAP251 ZBTB8A RP11-38O23.4 ADAMTS4
RP11-484L7.1 RPSAP48 HTATSF1P1 VRK3 VENTX CLDN11 VAV1 ARHGAP42P5 TTC17 PLEKHA3 GANC FGF8 RPL23AP15 SRGAP1 DNAJC28 SENP7 ZNF688 ZNF732 CACNA1A FPGT-TNNI3K BUB3P1 GPR83 CD300E IL40 FTH1P20
TEX11 GRM3 RP11-473P24.2 GPR35 SCN11A TEN1-CDK3 RBM22P2 RPL12P13 SPIB LAMB4 IL10 MACC1 LPAR3 CPAP IL12B TBX6 RP11-312J18.5 C10orf67 TCP11 HS3ST3B1 ITPRIPL1 GFOD1 ANKRD1 GJD2 ARID5B
ZNF26 RP11-694O4.1 BTBD7P1 ZNG1E CACNG2 COL19A1 HS3ST1 SPATA22 FAM133A MAFF LPIN3 DNAJC5G TEN1 SOHLH2 GDPGP1 RP11-6B6.3 LLNLF-187D8.1 C3orf70 DRC7 EML6 ZIC1 CCDC28A-AS1 PKP2 AC005086.2 ZNF578
RP11-266L9.1 ATAD3C RPS24P13 DNAAF6 YWHAQP5 DPP6 MGAT4EP AL360294.1 DDX50P2 RPL6P25 CYLC2 KSR2 PAGE2B SLITRK2 CXorf58 RP11-467L19.8 RP11-603B24.1 GABARAPL3 HORMAD2 PRR16 RP11-349N19.2 PAX3 FAUP2 RPS4XP9 SUGT1P2
RPSAP53 RPS3AP1 RP13-580B18.2 ACTG1P19 OR3A1 TUBB8 RP11-366M4.17 RP11-123M21.2 RP11-138H8.4 SPO11 RPL12P34 OR8B6P GARIN1B RP11-560B16.5 OR13C3 RPS24P17 PRG4 RP5-1107A17.2 RPS15AP12 PCDHB17P RP11-1072N2.2 THRB CASP14 MTND4P6 ENSAP1
HERC2P7 GNMT AC098831.4 RPL23AP28 GTF2H2C HMGA1P3 SLC8A3 OR8B7P MTHFD2P1 FHP1 RP11-129B9.1 CDH19 ZNF395 DRGX CARMIL1 DNAJB5P1 ZNF98 RAD52 HSPD1P11 RP3-514P16.1 RPSAP18 ANP32BP3 RP11-149F8.3 ZNF345 NR6A1
ANKS1B KCNJ3 ZNF490 UBTFL9 MTMR8 HNRNPA3P12 RPS6KL1 TUBA3E PXDNL RRN3P3 RPL23AP62 PPM1K SYNGR4 RP11-295H24.3 ATP6AP1L FBXO47 SMC1B SENP2 AC115617.2 AK9 DNMT3L MYO15A NPM1P35 RP11-65N13.6 SCIN

Transcription factor: MYOG (myogenin)
